PMC4160334 F1
Homo sapiens, Enrichr library PFOCR Pathways 2023

Study: PMC4160334
Set type: genes read from a pathway figure of a published paper
Resource: https://pfocr.wikipathways.org/

Genes (10):
GATA1, CCND1, CDKN1B, ESR2, DMRT1, ESR1, HBEGF, BAX, SRC, BCL2
